COMMD4
Homo sapiens, miEAA, NPInter mature

microRNAs (16):
- hsa-miR-1182
- hsa-miR-148b-3p
- hsa-miR-1915-3p
- hsa-miR-2276-3p
- hsa-miR-2861
- hsa-miR-3116
- hsa-miR-3125
- hsa-miR-4270
- hsa-miR-4277
- hsa-miR-4279
- hsa-miR-4300
- hsa-miR-490-3p
- hsa-miR-500a-3p
- hsa-miR-502-5p
- hsa-miR-622
- hsa-miR-920
